# androgen biosynthetic process

Organism: Gallus gallus
Source: Gene Ontology annotations
Aspect: biological process
Evidence codes: IBA biological aspect of ancestor; IEA electronic annotation; ISS sequence or structural similarity

The chemical reactions and pathways resulting in the formation of androgens, C19 steroid hormones that can stimulate the development of male sexual characteristics.

Genes annotated directly (6):
- CYP17A1 (cytochrome P450 family 17 subfamily A member 1): involved in, IEA
- HSD17B12 (hydroxysteroid (17-beta) dehydrogenase 12): involved in, IEA
- HSD17B2 (hydroxysteroid 17-beta dehydrogenase 2): involved in, IBA
- HSD17B3 (hydroxysteroid 17-beta dehydrogenase 3): involved in, IEA
- MED1 (mediator complex subunit 1): involved in, ISS; IEA
- SRD5A2 (steroid 5 alpha-reductase 2): involved in, IBA

Identifier: GO:0006702
Synonyms: androgen anabolism; androgen biosynthesis; androgen formation; androgen synthesis
Parent terms: is a androgen metabolic process; is a hormone biosynthetic process; is a steroid hormone biosynthetic process
